ZNF428 human tf ARCHS4 coexpression
Homo sapiens, Enrichr library ARCHS4 TFs Coexp

Set type: genes whose expression correlates most with the named gene across public RNA-seq samples
Resource: http://amp.pharm.mssm.edu/archs4

Genes (299):
KLHL26, RP11-347C12.1, IFT88, CTXN1, SLC2A14, CTC-479C5.11, SCAND1, RPL10P3, RP11-231P20.2, GAP43, COX4I1, PA2G4P4, MS4A10, CRX, COX6B1, RPL31P7, PSD2, FAM219A, APLP1, DRAXIN, UCHL1, PYCR2, AC083899.1, RP11-507M3.1, COX7B,
ATP5F1E, ELAVL3, RIC8B, SEZ6L2, KCNC1, SHROOM4, LINGO1, SMCR8, DDX27, DPYSL5, DDX50, RP4-777O23.3, SMARCD3, FBXL18, RPL23AP18, PAFAH1B3, GNG3, ABHD1, STMN2, LCA5L, TUBB2B, ING4, CDH12P1, JPH4, RP11-974F13,
CACNG7, SEPTIN3, NAA80, RTF1, SMIM26, INSYN1, AP000295.9, CCNDBP1, MAP6, TXNDC17, COA8, LENG9, SBK1, FAM78A, AC009963.6, POU3F3, NSL1, SLIT1, GDI1, ST3GAL4, ENHO, LMO4, RP5-1057J7.1, SOBP, ERC2,
MTCO2P2, RP11-51L5.2, SSBP4, RP5-1120P11.4, DUSP7, COX7A2, SRGAP3, PIGO, MIDN, RPL29P11, DUXAP7, SELENOW, TUBA1A, SHISA7, ZNFX1, ZNF688, TMSB10P2, BFAR, FIMP1, GJD2, DDAH2, CHAF1B, RP11-312J18.5, SERP2, RPL13P,
RP11-296O14.1, EEF1AKMT2, RNF122, RPL31P11, APC2, GPM6A, CBX1, CDH12P3, CALY, PAK3, CD300A, STMN4, CCNI, CUTA, PRMT2IP, ATP5MJ, MATCAP1, NDUFV3, CTB-47B11.1, MSL2, SOX12, RPL29P12, RFNG, RPL24P4, MRPS33,
GLRA2, ZFHX2, CENPV, STMN1, AP1M1, RP11-67P15.1, RPL19P11, CYB5D2, BASP1, FAM161A, AC091493.1, RPS3AP42, TUBB2A, RPL17P25, GALNS, RUFY3, REL, RPL13, LHX5, NOVA1, C8orf74, DNAL1, ROMO1, RPL37A, H3-3A,
ZSCAN18, GPC2, SNRNP25, RPS15AP11, DPH1, ZSWIM7, ADGRA1, CACNB3, RPL37, MPPE1, RP11-10G12.2, PA2G4P2, DCUN1D4, RPS15AP38, RP11-200A13.2, KRT8P12, CRMP1, STK17A, ZNF19, FKBP2, RPS15AP24, FUZ, CRTC2, KB-67B5.12, FIP1L1,
ZNF587, TMSB15A, NSUN5P2, SV2A, RPS7P4, CELF3, BRSK2, MAGED4B, REEP2, R3HDM2P2, TMSB10, UBIAD1, RPL35A, NICOL1, POLR2I, FAM171A2, ANKS3, SNF8, BEX3, TTC9B, IFNAR2, PTPN1, CELF5, CD247, BICDL1,
CADM4, UQCRFS1, DNAJC30, LHX2, RP11-83J16.3, PODN, CCDC184, SLC25A51, EPB41, BEX2, SLC68A1, IGFLR1, PSENEN, ELAVL4, TSR3, TCEAL7, CAMK2N2, NSG2, RP5-878I13.1, RPS19, CTD-2206N4.4, SCAMP4, DTX3, ZNF706, HSPE1P16,
METRN, DEGS2, UBL5, KRT8P48, NDUFA12, RPL28, RPL29P33, PSMC1P5, SLITRK5, UBE2QL1, ELOB, DPYSL4, XKR4, CTD-2287O16.1, NR1I3, IGHVII-44-3, FBXL15, PREB, LIPH, CDH12P4, RPS15AP25, RPRD1B, CHST6, AC009967.3, MEX3A,
AL354828.2, INA, MARCKSL1, DPYSL3, RNFT2, SAT2, SLC25A33, RP11-366M4.2, SUMO1P4, FAM9B, KXD1, PEAK3, GDAP1L1, SCMH1, FAM124A, RPS28, CELF4, NAT14, TMA7, AJM1, SPATS2, CMB9-22P13.1, HCFC1R1, KIF5C, RPLP2,
NDN, RPL23AP61, PWWP2A, ARL3, NCAM1, FBLL1, CNIH2, RPL23AP19, RP4-566D2.1, COX7C, ORMDL2, RAB6B, PIN1, FER1L5, MAPT, CELF6, NDUFS6, EN1, RTL5, CHCHD2, RPL36, ZNF273, SCN3B, SCML4
